Hydra viridissima: curated Gene Ontology annotations
Source: UniProt-GOA
Evidence codes: IDA direct assay; ISS sequence or structural similarity

pore-forming activity (molecular function, GO:0140911)
- Hln-2 (Hydralysin-2): enables, IDA PMID:15824108

toxin activity (molecular function, GO:0090729)
- Hln-1 (Hydralysin-1): enables, IDA in interaction with taxon 33528 PMID:12885226

extracellular region (cellular component, GO:0005576)
- R9UE68 (Arminin 7246): located in, ISS
- Hln-2: located in, IDA PMID:15824108; located in, ISS
- Hln-1: located in, IDA PMID:12885226
- Hln-3 (Hydralysin-3): located in, ISS

hemolysis in another organism (biological process, GO:0044179)
- Hln-2: involved in, IDA (occurs in erythrocyte) in interaction with taxon 9606 PMID:15824108

venom-mediated paralysis (biological process, GO:0044616)
- Hln-1: involved in, IDA PMID:12885226
